# oligosaccharyltransferase complex B

Organism: Gallus gallus
Source: Gene Ontology annotations
Aspect: cellular component
Evidence codes: IEA electronic annotation

An oligosaccharyltransferase complex that contains STT3B as the catalytic subunit.

Genes annotated directly: part of, IEA (5):
A0A8V1AFT8 RPN2 TMEM258 MAGT1 STT3B

Identifier: GO:0160227
Synonyms: OST-B
Parent terms: is a oligosaccharyltransferase complex
